# PMC9998954-DataSheet4.XLSX-Sheet1-Down-regulated FR-RBPs

Organism: Homo sapiens
Source: Enrichr library Rummagene signatures
Set type: gene sets mined from supplementary tables of open-access papers
Resource: https://rummagene.com/

Labelled down (18):
GSPT2, ZCCHC24, ZNF106, RBMS3, QKI, RBMS2, SAMD4A, MBNL2, ZFP36L2, RNASE1, TIPARP, ZFP36, YBX3, LARP6, NOVA1, EIF3L, ACO1, CELF2

Study: PMC9998954
